Organism: Homo sapiens
Source: Harmonizome dataset Pathway Commons Protein-Protein Interactions
Set type: interacting protein
Association: protein-protein associations from low-throughput or high-throughput protein-protein interaction data
Measurement: association by data aggregation

Genes (1):
UBC

Gene set: APOBEC3A
apolipoprotein B mRNA editing enzyme, catalytic polypeptide-like 3A. This gene is a member of the cytidine deaminase gene family. It is one of seven related genes or pseudogenes found in a cluster, thought to result from gene duplication, on chromosome 22. Members of the cluster encode proteins that are structurally and functionally related to the C to U RNA-editing cytidine deaminase APOBEC1. The protein encoded by this gene lacks the zinc binding activity of other family members. The protein plays a role in immunity, by restricting transmission of foreign DNA such as viruses. One mechanism of foreign DNA restriction is deamination of foreign double-stranded DNA cytidines to uridines, which leads to DNA degradation. However, other mechanisms are also thought to be involved, as anti-viral effect is not dependent on deaminase activity. Two transcript variants encoding different isoforms have been found for this gene. [provided by RefSeq, Jul 2012] (NCBI Entrez Gene Database, 200315)
Link: http://www.ncbi.nlm.nih.gov/gene/200315
